dADP catabolic process
Macaca mulatta, Gene Ontology annotations

The chemical reactions and pathways resulting in the breakdown of dADP, deoxyadenosine diphosphate (2'-deoxyadenosine 5'-diphosphate).

Identifier: GO:0046057
Synonyms: dADP breakdown; dADP catabolism; dADP degradation
Parent terms: is a purine deoxyribonucleotide catabolic process; is a purine deoxyribonucleoside diphosphate catabolic process; is a deoxyribonucleoside diphosphate catabolic process; is a dADP metabolic process
Aspect: biological process
Evidence codes: IEA electronic annotation

Genes annotated directly (1):
- NUDT18 (nudix hydrolase 18): involved in, IEA
